# inflammatory bowel disease 16

Organism: Homo sapiens
Source: Rat Genome Database disease ontology annotations
Evidence codes: ISS sequence or structural similarity

An inflammatory bowel disease that has material basis in variation in the chromosome region 9q32.

Genes annotated directly (1):
- TNFSF15 (TNF superfamily member 15): ISS from MouseDO

Identifier: DOID:0110896
Synonyms: IBD16
Parent terms: is a monogenic disease; is a inflammatory bowel disease
